negative regulation of immune response
Homo sapiens, Harmonizome dataset GO Biological Process Annotations 2023

Any process that stops, prevents, or reduces the frequency, rate or extent of the immune response, the immunological reaction of an organism to an immunogenic stimulus. (Gene Ontology, GO_0050777)

Link: http://amigo.geneontology.org/amigo/term/GO_0050777
Set type: biological process
Association: gene-biological process associations from curated gene annotations
Measurement: association by literature curation

Genes (67):
YES1, DHX58, ATG5, AURKB, COL3A1, ATG12, RC3H1, CEP63, YWHAZ, AKT1, MAPK14, CR1, SMCR8, PLK2, DTX4, SAMSN1, PCBP2, IFI16, MUL1, FGR, CCR2, FOXP3, TYRO3, FCRLB, SYK,
MYO1C, FYN, FCGR2B, RHBDF2, ZDHHC18, ACOD1, TREX1, LYAR, WDR41, PPP6C, TNFAIP3, TREM2, NLRC3, PARP1, ENPP3, CGAS, LYN, PDCD1, IRAK3, HLA-G, HAVCR2, HLA-DRB1, LGALS3, HCK, FURIN,
TRIM21, CACTIN, AMBP, LILRB1, MKRN2, FER, BANF1, SPINK5, CD300A, PRKDC, IFNL1, ALOX15, TRAFD1, SPI1, SRC, PLCG1, TRIM27
